# basal cell of epithelium of respiratory bronchiole, lung

Organism: Homo sapiens
Source: Human Reference Atlas ASCT+B tables
Organ: lung
References: Heitzman, E. Robert, Bedros Markarian, Ira Berger, and Edwin Dailey. “The Secondary Pulmonary Lobule: A Practical Concept for Interpretation of Chest Radiographs.” Radiology 93, no. 3 (September 1, 1969): 507–12. https://doi.org/10.1148/93.3.507.; https://doi.org/10.1148/93.3.507; Lynne Reid. “The Secondary Lobule in the Adult Human Lung, with Special Reference to Its Appearance in Bronchograms.” Thorax 13, no. 2 (June 1, 1958): 110. https://doi.org/10.1136/thx.13.2.110.; https://doi.org/10.1136/thx.13.2.110

Gene markers (9):
CDH1 ELF3 EPCAM FXYD3 KLK11 SCGB1A1 SCGB3A2 SOX4 TSPAN1

Protein markers (2):
- SCGB1A1 (secretoglobin family 1A member 1)
- SCGB3A2 (secretoglobin family 3A member 2)

Located in: epithelium of respiratory bronchiole
